# guanine

Organism: Homo sapiens
Source: Harmonizome dataset GeneRIF Biological Term Annotations
Set type: biological term
Association: gene-biological term associations from literature-supported statements describing functions of genes
Measurement: association by literature curation

A 2-aminopurine carrying a 6-oxo substituent. (Chemical Entities of Biological Interest Ontology, CHEBI_16235)

Genes (176):
ADRB2, AKAP13, AMER2, AMPD2, ANKRD27, ANXA7, APOA1, AQP1, ARF1, ARF6, ARFGEF1, ARFGEF2, ARHGDIA, ARHGDIB, ARHGEF1, ARHGEF10, ARHGEF11, ARHGEF12, ARHGEF17, ARHGEF18, ARHGEF2, ARHGEF3, ARHGEF4, ARHGEF5, ARHGEF6,
ARHGEF7, ARHGEF9, ASXL1, BCL2, BCR, CAPNS1, CBL, CCDC120, CCDC88A, CDC42, CFP, CHRM3, COL1A1, CSF2, CTNNAL1, CYTH2, DEF6, DENND4C, DHCR7, DNAJC5, DNMBP, DOCK1, DOCK4, DOCK7, DOCK9,
DPH3, EGFR, EIF2B5, ELMO1, ENAM, EXOC2, EZR, F8, FBXW11, FGD4, FKBP2, FLNA, GBF1, GBP1, GIT1, GIT2, GJB1, GNAI1, GNAS, GNB3, GNB5, GPHN, GPSM1, GPSM3, GRB2,
GTPBP3, HNRNPA1, HPRT1, HRAS, HSPA8, ICAM1, IGF2R, IKBKB, IKBKG, INS, IQSEC1, IQSEC2, ITGA2B, ITGB3, ITSN2, KALRN, KCNJ5, KEL, KRAS, LIME1, MAP4K2, MAPT, MARK2, MCF2, MCF2L,
MGMT, MMP1, NAV1, NEWENTRY, NGB, NGEF, NRAS, NUCB1, OGG1, PDGFRA, PLCB3, PLCG1, PLEKHG2, PLXNB1, PLXNB2, PNP, POLK, POLQ, PREX2, PRKCA, PRKCQ, PRUNE2, PSD4, PTK2, PTPN13,
RAB10, RAB11A, RAB21, RAB27A, RAB32, RAB33B, RAB38, RAB3A, RAB3IL1, RAB5A, RAB6A, RAB8A, RABGEF1, RAC1, RAP1A, RAP1GDS1, RAP2A, RAP2C, RAPGEF1, RAPGEF2, RAPGEF3, RAPGEF6, RASGRP1, RASGRP4, RCC1,
RGP1, RHOA, RHOB, RHOC, RHOQ, ROCK1, SERPINA7, SGTA, SLC2A4, SNX2, SNX5, SPATA13, SRF, STX16, TAMALIN, TAX1BP3, TGFB1, TGM2, TGM3, TIAM1, TIAM2, TRIO, VAMP7, VAV1, VAV2,
VAV3
